Organism: Mus musculus
Source: Mouse Genome Informatics, Mammalian Phenotype annotations of single-gene genotypes

Genes whose perturbation gives this phenotype (1):
- Dbh (dopamine beta hydroxylase): Dbh<tm1Rpa>/Dbh<tm1Rpa> PMID:7715704

Phenotype: absent circulating noradrenaline
absence of the hormone secreted by the adrenal medulla and acts as a neurotransmitter in the sympathetic peripheral nervous system and in some tracts of the CNS; noradrenaline is the demethylated biosynthetic precursor of epinephrine
Identifier: MP:0001743
Synonyms: absence of noradrenaline; absence of norepinephrine
Parent terms: is a abnormal circulating noradrenaline level
